Transcription factor: KMT2B (lysine methyltransferase 2B)
Species: Homo sapiens
Database: ChEA3 tissue library, endocrine glands
Content: genes co-expressed with the factor in samples of this tissue

Co-expressed genes (300):
SBNO2, FBRSL1, SUPT5H, RNF44, TMEM259, TAF1C, FAM193B, PKD1P1, GIGYF1, AKAP8L, MIB2, ENGASE, CLASRP, KIFC2, NCOR2, ASIC3, ANAPC2, TEPSIN, CIC, ATN1, TBKBP1, RHOT2, MAPK8IP3, SETD1B, HSF4,
NPIPA1, FBRS, PPP1R12C, FGF17, ZMIZ2, GPT, PRKRIP1, NDOR1, DLG4, SNRNP70, CAMTA2, ZNF316, DUS3L, CLCN7, AKAP17A, SYMPK, PRR12, ACAP3, ZNF692, CAPN10, LCAT, TMEM255B, YJEFN3, SRRT, ULK1,
CCDC78, LRCH4, RTEL1-TNFRSF6B, SYNGAP1, PHC1, PABPN1, TUBGCP6, ARHGAP33, ACIN1, BRSK1, INO80E, CYP2D6, CNTROB, RAPGEFL1, SHC2, INPPL1, DTX3, ARFGAP1, MICALL2, HDAC10, PILRB, KAT2A, ZNF142, ANO8, RTEL1,
SGSM2, LDB1, SNAPC4, SPTBN4, TSC2, ARRDC1, PKD1, TNK2, TRMT2A, RP11-168A11.4, SH2B1, CASKIN2, HCFC1R1, KDM5C, HDAC5, DCAF15, LZTR1, RGL2, ZNF513, TSPYL2, BRD1, ENKD1, TRAPPC14, TNPO2, PRPF39,
ASB6, ABCA7, KMT2D, IL17RC, CCNL2, WDR90, CEP131, TAOK2, DENND4B, SHANK3, PKD1P6, CHD3, MLXIPL, U2AF2, LRRC8A, PHRF1, GDI1, PLCH2, KLHL17, GRK2, FBXO46, PNPLA7, DVL3, CNOT3, CCDC9,
MSL1, BEGAIN, DYNC1LI2, NBEAL2, MEF2D, PELP1, GBA1LP, ATXN2L, REG1A, DPH1, VWA5B2, NSMF, MATCAP1, GABBR1, INS, ZSWIM8, LIME1, GATA2, LENG8, INTS1, FBXL19, COL22A1, GNB3, IQSEC2, USP4,
NISCH, KLK3, NFKBIB, TELO2, MED25, CROCC, KDM6B, WDR6, CDH24, MAFK, USP21, NRBP2, PRR14, CSNK1D, SRRM5, DHX34, ZNF865, EML3, CPSF4, ARAP3, ABTB1, PIGQ, INSRR, CELF3, ASIC4,
GAK, CHTF18, SAFB2, NOXA1, TIMM44, AP2A2, TLE5, KHSRP, ZNF653, MINK1, PCBP4, GPSM1, AP1G2, NCKAP5L, FHIP2B, TRMT1, DPP7, ZC3H3, LEMD2, PPP1R37, NUMB, FOXD4L1, PRPF40B, SRRM2, POM121,
REG1B, CDK11A, CPSF7, TUBG2, PRRC2B, SEC31B, INTS11, RP11-314N13.10, TOM1, TSPOAP1, AGAP3, XAB2, MAP2K7, TBC1D3L, PICK1, FCHSD1, AC138969.4, TNS2, PI4KA, CRTC2, KCNQ2, SFPQ, MUC6, FAM50A, RP4-669L17.8,
ZDHHC8, MAML1, E4F1, REXO1, PDZD4, SH3GLB2, CENPT, FAM229A, PBX2, PARP10, TCIRG1, PHF1, SLC16A8, RELL2, MXD4, CDC37, PLA2G6, CDC42EP1, D2HGDH, RP5-966M1.6, LRRC4B, SCAF1, GPR17, ADGRB1, TEX14BP,
CRNN, NPIPB3, RP11-665C14.1, HDAC7, EXOC3L2, VARS2, DEFA5, ARHGAP27, SLC26A11, MICAL1, HEXD, AC255361.1, DMPK, DCST2, ERF, BAHCC1, ABHD17A, HIP1R, BCAP29, ZBTB7B, ILF3, MARK4, LRRC70, CRYBA2, EXD3,
SLC9A5, PCNX3, AHSA2P, ATXN7L3, CHD5, ZNF76, PPP6R2, CEP170B, RAI1, RNF31, TYK2, ALLC, LMTK1, KRABD4, PCGF2, ZFTRAF1, ADAMTS10, BRSK2, SERTAD3, CRACR2B, AC093838.4, STX18, TRPM5, MLLT1, WASH3P
